# androgen metabolic process

Organism: Bos taurus
Source: Gene Ontology annotations
Aspect: biological process
Evidence codes: IBA biological aspect of ancestor; IEA electronic annotation; ISS sequence or structural similarity

The chemical reactions and pathways involving androgens, C19 steroid hormones that can stimulate the development of male sexual characteristics.

Genes annotated directly (5):
- AKR1D1 (aldo-keto reductase family 1 member D1): involved in, IBA
- CYP19A1 (cytochrome P450 family 19 subfamily A member 1): involved in, IEA
- DHRS9 (dehydrogenase/reductase 9): involved in, IEA
- HSD17B10 (hydroxysteroid 17-beta dehydrogenase 10): involved in, IEA; ISS; IBA
- HSD17B4 (hydroxysteroid 17-beta dehydrogenase 4): involved in, IEA

Further genes annotated to more specific terms (6):
- MED1 (mediator complex subunit 1)
- HSD17B3 (hydroxysteroid 17-beta dehydrogenase 3)
- HSD17B12 (hydroxysteroid 17-beta dehydrogenase 12)
- SRD5A2 (steroid 5 alpha-reductase 2)
- SPP1 (secreted phosphoprotein 1)
- SRD5A1 (steroid 5 alpha-reductase 1)

Identifier: GO:0008209
Synonyms: androgen metabolism
Parent terms: is a steroid metabolic process; is a hormone metabolic process
Child terms with annotated genes: androgen biosynthetic process (5); androgen catabolic process (2)
